# cypermethrin

Organism: Homo sapiens
Source: DSigDB
Evidence: PubChem bioassay activity

Targets (2):
- ALDH1A1 (aldehyde dehydrogenase 1 family member A1): Potency 25.1189 uM
- NR1I2 (nuclear receptor subfamily 1 group I member 2): Potency 35.4813 uM
